negative regulation of small GTPase mediated signal transduction
Mus musculus, Gene Ontology annotations

Any process that stops, prevents, or reduces the frequency, rate or extent of small GTPase mediated signal transduction.

Identifier: GO:0051058
Synonyms: down regulation of small GTPase mediated signal transduction; down-regulation of small GTPase mediated signal transduction; downregulation of small GTPase mediated signal transduction; negative regulation of small GTPase-mediated signal transduction
Parent terms: is a regulation of small GTPase mediated signal transduction; is a negative regulation of intracellular signal transduction
Regulates: negatively regulates small GTPase-mediated signal transduction
Child terms with annotated genes: negative regulation of ARF protein signal transduction (1); negative regulation of Rac protein signal transduction (5); negative regulation of Rho protein signal transduction (28); negative regulation of Ras protein signal transduction (28)
Aspect: biological process
Evidence codes: IBA biological aspect of ancestor; IDA direct assay; IEA electronic annotation; IMP mutant phenotype; ISO sequence orthology; ISS sequence or structural similarity

Genes annotated directly (9):
- Sh3bp1 (SH3-domain binding protein 1): involved in, ISS; IBA; ISO
- Arhgap12 (Rho GTPase activating protein 12): involved in, ISS; ISO
- Arhgap25 (Rho GTPase activating protein 25): involved in, ISS; IBA; IEA; ISO
- Wnk1 (WNK lysine deficient protein kinase 1): acts upstream of or within, IMP (occurs in T cell; part of cellular response to chemokine; part of chemokine (C-C motif) ligand 21 signaling pathway; occurs in T cell; part of T cell receptor signaling pathway) PMID:27400149; ISO
- Csnk1e (casein kinase 1, epsilon): involved in, IDA (occurs in dopaminergic neuron; part of non-canonical Wnt signaling pathway) PMID:23109420; IEA
- Cyrib (CYFIP related Rac1 interactor B): involved in, IMP PMID:31285585; ISS; IEA; ISO
- Slit2 (slit guidance ligand 2): involved in, IEA; ISO
- Cgnl1 (cingulin-like 1): involved in, ISS; IEA; ISO
- Cd2ap (CD2-associated protein): involved in, ISS; IEA; ISO

Genes annotated directly: involved in, IBA (5):
- Arhgap17 (Rho GTPase activating protein 17)
- Arhgap29 (Rho GTPase activating protein 29)
- Arhgap22 (Rho GTPase activating protein 22)
- Arhgap45 (Rho GTPase activating protein 45)
- Gmip (Gem-interacting protein)

Further genes annotated to more specific terms (60):
Abl2, Adra1a, Adra1b, Arap3, Arhgap24, Arhgap30, Arhgap35, Arhgap42, Arhgap44, Bcl6, Ccdc125, Chordc1, Cul3, Dab2ip, Dgkz, Dlc1, Ephb2, Fbp1, Flcn, Git1, Heg1, Itga3, Itgb1, Kank1, Kctd10,
Kctd13, Lztr1, Mapkap1, Met, Mfn2, Myoc, Nf1, Nup62, Ppp2cb, Rabgef1, Rapgef1, Rasa2, Rasa3, Rasa4, Rasal1, Rasal3, Rasip1, Ripor1, Ripor2, Scai, Spry1, Spry2, Spry3, Spry4, Stambp,
Stmn1, Stmn3, Syngap1, Tgfb2, Timp2, Tnfaip1, Tnk1, Tns3, Trim67, Wnt4
